Gene list: FOXA2 (human)
Species: Homo sapiens
Database: Enrichr library TRANSFAC and JASPAR PWMs
Set type: genes with a predicted binding motif of a transcription factor near the promoter
Resource: http://jaspar.genereg.net/html/DOWNLOAD/

Genes (83):
TMOD1, YPEL5, IL37, TBC1D29P, TSPAN6, UQCRC1, MLLT3, RTN4, PPHLN1, PYGO2, AP1AR, OVGP1, CENPN, LRP11, GRHL3, SPDYE6, WDR36, SLN, ZNF239, CXorf66, CYP3A4, NEUROG3, CCNT1, CRCT1, PLPPR1,
PKM, SMCO3, COX7B2, SAXO2, PLEKHS1, WDR41, SPDYE1, PEX2, OTX2, F2, FGB, CYP3A7, NME9, CPNE3, CENPK, ADGB, ZC2HC1B, DUSP15, MTRF1, ZCWPW2, HIPK1, CCNB1IP1, ARX, RALGDS, IFT80,
NAP1L2, TMEM134, DCDC1, LTO1, PTCH1, CHD1L, SERPINA7, LORICRIN, SLC4A5, APOA1, CLN5, RP1, HSF5, DOP1A, CYTIP, COX7A2, UBE3D, LCN6, SPDYE5, SCTR, HOPX, NUP35, BHLHE41, GYPB, MAGEC2,
NCOR1, FBXL5, DZIP1, OCLM, C9orf163, GYG1, CD247, CLDN16
